Organism: Homo sapiens
Source: Gene Ontology annotations
Aspect: cellular component
Evidence codes: IBA biological aspect of ancestor; IDA direct assay; IEA electronic annotation; ISS sequence or structural similarity

Genes annotated directly (9):
- PRKAR2B (protein kinase cAMP-dependent type II regulatory subunit beta): located in, ISS (part of hippocampal neuron); IEA
- MAP1A (microtubule associated protein 1A): located in, ISS (part of cerebellar neuron; part of dendritic branch; existence overlaps neuron development; part of cerebellar neuron; part of primary dendrite)
- ABI3 (ABI family member 3): located in, ISS (part of hippocampal neuron)
- MAP2 (microtubule associated protein 2): located in, ISS (part of Purkinje cell; part of cerebellum); IEA
- EPHA4 (EPH receptor A4): located in, ISS (part of hippocampal neuron); IEA
- SEZ6 (seizure related 6 homolog): is active in, IBA | located in, IEA
- SLC1A1 (solute carrier family 1 member 1): located in, ISS (part of hippocampal neuron; part of CA1 field of hippocampus; part of asymmetric synapse; part of hippocampal neuron; part of CA3 field of hippocampus)
- ZNF804A (zinc finger protein 804A): located in, IDA (part of neural stem cell) PMID:27837918; IEA
- APP (amyloid beta precursor protein): located in, IDA PMID:11988176

Genes annotated directly: located in, ISS; IEA (5):
CNIH3 RTN4R SYNDIG1 GIPC1 CRIPT

Genes annotated directly: located in, IEA (23):
- ARHGEF2 (Rho/Rac guanine nucleotide exchange factor 2)
- BAIAP2 (BAR/IMD domain containing adaptor protein 2)
- FLNA (filamin A)
- GABBR1 (gamma-aminobutyric acid type B receptor subunit 1)
- GRIA1 (glutamate ionotropic receptor AMPA type subunit 1)
- GRM5 (glutamate metabotropic receptor 5)
- GSK3B (glycogen synthase kinase 3 beta)
- HCN1 (hyperpolarization activated cyclic nucleotide gated potassium channel 1)
- HCN2 (hyperpolarization activated cyclic nucleotide gated potassium and sodium channel 2)
- HTR2A (5-hydroxytryptamine receptor 2A)
- INPP5J (inositol polyphosphate-5-phosphatase J)
- JPH4 (junctophilin 4)
- KIRREL1 (kirre like nephrin family adhesion molecule 1)
- LPAR1 (lysophosphatidic acid receptor 1)
- NEGR1 (neuronal growth regulator 1)
- NLGN2 (neuroligin 2)
- NTSR1 (neurotensin receptor 1)
- PREX1 (phosphatidylinositol-3,4,5-trisphosphate dependent Rac exchange factor 1)
- PSEN1 (presenilin 1)
- RGS7BP (regulator of G protein signaling 7 binding protein)
- STAU2 (staufen double-stranded RNA binding protein 2)
- SYNGAP1 (synaptic Ras GTPase activating protein 1)
- ZMYND8 (zinc finger MYND-type containing 8)

Genes annotated directly: located in, ISS (5):
MPP2, CNIH2, NSF, GPER1, GRM7

GO term: dendritic shaft
Cylindric portion of the dendrite, directly stemming from the perikaryon, and carrying the dendritic spines.
Identifier: GO:0043198
Parent terms: is a cellular anatomical structure; part of dendrite
